Gene set: PTCD3
Species: Homo sapiens
Database: Enrichr library BioPlex 2017
Set type: proteins that physically interact with the named protein or belong to its complex
Resource: http://bioplex.hms.harvard.edu/

Genes (27):
- AURKAIP1 (aurora kinase A interacting protein 1)
- CCDC59 (coiled-coil domain containing 59)
- E4F1 (E4F transcription factor 1)
- FGF8 (fibroblast growth factor 8)
- MRPS11 (mitochondrial ribosomal protein S11)
- MRPS15 (mitochondrial ribosomal protein S15)
- MRPS27 (mitochondrial ribosomal protein S27)
- MRPS31 (mitochondrial ribosomal protein S31)
- MRPS34 (mitochondrial ribosomal protein S34)
- MRPS5 (mitochondrial ribosomal protein S5)
- NOL12 (nucleolar protein 12)
- PDGFB (platelet derived growth factor subunit B)
- RBM38 (RNA binding motif protein 38)
- RBM42 (RNA binding motif protein 42)
- RPL6 (ribosomal protein L6)
- RPS8 (ribosomal protein S8)
- RRS1 (regulator of ribosome synthesis 1)
- SNRNP70 (small nuclear ribonucleoprotein U1 subunit 70)
- TBC1D2B (TBC1 domain family member 2B)
- TRA2A (transformer 2 alpha homolog)
- TRMT10B (tRNA methyltransferase 10B)
- ZBTB48 (zinc finger and BTB domain containing 48)
- ZC3H3 (zinc finger CCCH-type containing 3)
- ZFC3H1 (zinc finger C3H1-type containing)
- ZNF2 (zinc finger protein 2)
- ZNF331 (zinc finger protein 331)
- ZNF707 (zinc finger protein 707)
